glycogen storage disease IXB
Xenopus laevis, Alliance of Genome Resources disease annotations

A glycogen storage disease IX characterized by autosomal recessive inheritance of hepatomegaly, short stature, hypotonia and accumulation of glycogen in both liver and muscle, without clinical symptoms, that has material basis in compound heterozygous mutation in the PHKB gene on chromosome 16q12.

Identifier: DOID:0111041
Synonyms: glycogenosis due to liver and muscle phosphorylase kinase deficiency; glycogenosis of liver and muscle, autosomal recessive; glycogenosis type 9B; glycogenosis type IXb; glycogen storage disease type 9B; glycogen storage disease type IXb
Parent terms: is a glycogen storage disease IX
Evidence codes: IEA electronic annotation

Associated genes (2):
- phkb.L (phosphorylase kinase, beta L homeolog): implicated via orthology, IEA based on PHKB (Hsa)
- phkb.S (phosphorylase kinase, beta S homeolog): implicated via orthology, IEA based on PHKB (Hsa)
